# CU2+

Organism: Homo sapiens
Source: DGIdb

Targets (5):
- GLRA1 (glycine receptor alpha 1): modulator; GuideToPharmacology
- GLRA2 (glycine receptor alpha 2): modulator; GuideToPharmacology
- GLRA3 (glycine receptor alpha 3): modulator; GuideToPharmacology
- TRPA1 (transient receptor potential cation channel subfamily A member 1): activator; GuideToPharmacology
- ZACN (zinc activated ion channel): agonist; GuideToPharmacology
